# Hepatovirus A hypothetical protein

Organism: Homo sapiens
Source: Enrichr library Virus-Host PPI P-HIPSTer 2020
Set type: human proteins that interact, or are predicted to interact, with a virus or viral protein
Resource: http://phipster.org/

Genes (49):
- APP (amyloid beta precursor protein)
- ARHGEF4 (Rho guanine nucleotide exchange factor 4)
- ATM (ATM serine/threonine kinase)
- BAG3 (BAG cochaperone 3)
- BRCA1 (BRCA1 DNA repair associated)
- CD8A (CD8 subunit alpha)
- CDK2 (cyclin dependent kinase 2)
- CUL1 (cullin 1)
- CUL4B (cullin 4B)
- DAAM1 (dishevelled associated activator of morphogenesis 1)
- DIAPH1 (diaphanous related formin 1)
- EGFR (epidermal growth factor receptor)
- ELAVL1 (ELAV like RNA binding protein 1)
- EP300 (EP300 lysine acetyltransferase)
- ESR1 (estrogen receptor 1)
- EVL (Enah/Vasp-like)
- EZR (ezrin)
- FASLG (Fas ligand)
- FN1 (fibronectin 1)
- GRB2 (growth factor receptor bound protein 2)
- GSK3B (glycogen synthase kinase 3 beta)
- ITGA4 (integrin subunit alpha 4)
- LILRB1 (leukocyte immunoglobulin like receptor B1)
- LILRB2 (leukocyte immunoglobulin like receptor B2)
- NPM1 (nucleophosmin 1)
- PFAS (phosphoribosylformylglycinamidine synthase)
- SFN (stratifin)
- SQSTM1 (sequestosome 1)
- SRC (SRC proto-oncogene, non-receptor tyrosine kinase)
- SRPK2 (SRSF protein kinase 2)
- STAT1 (signal transducer and activator of transcription 1)
- STAT3 (signal transducer and activator of transcription 3)
- TAP2 (transporter 2, ATP binding cassette subfamily B member)
- TARS1 (threonyl-tRNA synthetase 1)
- TERF1 (telomeric repeat binding factor 1)
- TERF2 (telomeric repeat binding factor 2)
- TP53 (tumor protein p53)
- TRIB3 (tribbles pseudokinase 3)
- TRIM28 (tripartite motif containing 28)
- VARS1 (valyl-tRNA synthetase 1)
- VCAM1 (vascular cell adhesion molecule 1)
- VCP (valosin containing protein)
- XPO1 (exportin 1)
- YWHAB (tyrosine 3-monooxygenase/tryptophan 5-monooxygenase activation protein beta)
- YWHAE (tyrosine 3-monooxygenase/tryptophan 5-monooxygenase activation protein epsilon)
- YWHAG (tyrosine 3-monooxygenase/tryptophan 5-monooxygenase activation protein gamma)
- YWHAH (tyrosine 3-monooxygenase/tryptophan 5-monooxygenase activation protein eta)
- YWHAQ (tyrosine 3-monooxygenase/tryptophan 5-monooxygenase activation protein theta)
- YWHAZ (tyrosine 3-monooxygenase/tryptophan 5-monooxygenase activation protein zeta)
